metalloexopeptidase activity
Candida parapsilosis CDC317, Gene Ontology annotations

Catalysis of the hydrolysis of a peptide bond not more than three residues from the N- or C-terminus of a polypeptide chain by a mechanism in which water acts as a nucleophile, one or two metal ions hold the water molecule in place, and charged amino acid side chains are ligands for the metal ions.

Identifier: GO:0008235
Parent terms: is a metallopeptidase activity; is a exopeptidase activity
Child terms with annotated genes: metallocarboxypeptidase activity (5); metalloaminopeptidase activity (4)
Aspect: molecular function
Evidence codes: IEA electronic annotation

Genes annotated directly: enables, IEA (4):
- CPAR2_404050 (uncharacterized protein)
- CPAR2_600190 (dipeptidyl-peptidase III)
- CPAR2_107430 (putative aminopeptidase)
- APE3 (Ape3p)

Further genes annotated to more specific terms (9):
ECM14, CPAR2_401550, CPAR2_400640, CPAR2_700180, CPAR2_600960, CPAR2_210590, CPAR2_404380, CPAR2_401540, CPAR2_213430
